Cardiac Fibrosis
Rattus norvegicus, Rat Genome Database disease ontology annotations

A pathological condition where fibrous connective tissue invades the heart, usually as a consequence of inflammation or other injury.

Identifier: DOID:9003139
Synonyms: heart fibrosis
Parent terms: is a heart disease; is a Fibrosis
Child terms with annotated genes: HEPATORENOCARDIAC DEGENERATIVE FIBROSIS (1)
Evidence codes: IDA direct assay; IEP expression pattern; IMP mutant phenotype; ISO sequence orthology

Genes annotated directly (65):
- Pak1 (p21 (RAC1) activated kinase 1): ISO PMID:22082674
- Serpine1 (serpin family E member 1): IEP PMID:11961044 | treatment, IDA PMID:15604340
- Acacb (acetyl-CoA carboxylase beta): IEP PMID:30644033
- Hira (histone cell cycle regulator): disease progression, ISO PMID:26935106
- Gstm3 (glutathione S-transferase mu 3): treatment, IEP PMID:23528973
- Mlycd (malonyl-CoA decarboxylase): IEP PMID:30644033
- Tlr2 (toll-like receptor 2): treatment, IMP PMID:30877771
- F3 (coagulation factor III, tissue factor): ISO PMID:12426405
- Nono (non-POU domain containing, octamer-binding): ISO PMID:31634484
- Nfkbia (NFKB inhibitor alpha): treatment, IEP PMID:20231522
- Hrc (histidine rich calcium binding protein): severity, ISO PMID:22952658
- Serpine2 (serpin family E member 2): treatment, ISO PMID:27876880
- Prkd1 (protein kinase D1): treatment, ISO PMID:25889640
- Ghrl (ghrelin and obestatin prepropeptide): disease progression, IEP PMID:16626506 | treatment, ISO PMID:16626506
- Mmp9 (matrix metallopeptidase 9): IEP PMID:23905389; ISO PMID:23144938
- Prkaa2 (protein kinase AMP-activated catalytic subunit alpha 2): IEP PMID:30644033
- Ace2 (angiotensin converting enzyme 2): treatment, IEP PMID:21148624
- Dusp5 (dual specificity phosphatase 5): IEP PMID:27318893
- Klf15 (KLF transcription factor 15): IEP PMID:25633973
- Mir30e (microRNA 30e): treatment, IEP PMID:28777253
- Slc22a5 (solute carrier family 22 member 5): treatment, IEP PMID:22796714
- Azgp1 (alpha-2-glycoprotein 1, zinc-binding): exacerbates, ISO PMID:25788525
- Cd247 (Cd247 molecule): ameliorates, IMP PMID:36548630
- Cd247<em9Mcwi>: ameliorates, IMP PMID:36548630
- Ahr (aryl hydrocarbon receptor): treatment, IEP PMID:23528973
- Cyp1a1 (cytochrome P450, family 1, subfamily a, polypeptide 1): treatment, IEP PMID:23528973
- Fads2 (fatty acid desaturase 2): treatment, IEP PMID:22796714; IMP PMID:24284026
- Mfn2 (mitofusin 2): IEP PMID:26692091
- Mir221 (microRNA 221): severity, ISO PMID:29255073
- Nod1 (nucleotide-binding oligomerization domain containing 1): ISO PMID:23028889
- Dmd<em1Ang>: IMP PMID:25310701
- Dsg2 (desmoglein 2): disease progression, ISO PMID:21455723
- Edn1 (endothelin 1): treatment, IDA PMID:11430925
- Robo1 (roundabout guidance receptor 1): ameliorates, ISO PMID:33236535
- Ltbp2 (latent transforming growth factor beta binding protein 2): ISO PMID:29950403
- Plekha7<em4Mcwi>: IMP PMID:25136115 | ameliorates, IMP PMID:25136115
- Tgfb1 (transforming growth factor, beta 1): IEP PMID:27108788; IEP PMID:27318893; ISO PMID:22134166 | ameliorates, ISO PMID:33236535
- Kcnn4 (potassium calcium-activated channel subfamily N member 4): ameliorates, IMP PMID:30563389; ISO PMID:28455747
- Ghsr (growth hormone secretagogue receptor): IEP PMID:16626506
- Fads1 (fatty acid desaturase 1): treatment, IEP PMID:22796714
- Plekha7 (pleckstrin homology domain containing A7): IMP PMID:25136115 | ameliorates, IMP PMID:25136115
- Csf3 (colony stimulating factor 3): ISO PMID:18676396
- Fn1 (fibronectin 1): IEP PMID:23383330
- Gja1 (gap junction protein, alpha 1): IEP PMID:23906405
- Dmd (dystrophin): IMP PMID:25310701
- Col3a1 (collagen type III alpha 1 chain): IEP PMID:27318893
- Mmp7 (matrix metallopeptidase 7): IEP PMID:12875773
- Slit2 (slit guidance ligand 2): ISO PMID:33236535
- Arnt (aryl hydrocarbon receptor nuclear translocator): treatment, IEP PMID:23528973
- Mir222 (microRNA 222): ISO PMID:27614440 | severity, ISO PMID:29255073
- H19 (H19 imprinted maternally expressed transcript): IEP PMID:27318893
- Col1a1 (collagen type I alpha 1 chain): IEP PMID:21769867; IEP PMID:27318893 | treatment, IDA PMID:19019833
- Ugcg (UDP-glucose ceramide glucosyltransferase): treatment, IEP PMID:23528973
- Gsr (glutathione-disulfide reductase): treatment, IEP PMID:23528973
- Mir223 (microRNA 223): treatment, IMP PMID:29689569
- Cpt1a (carnitine palmitoyltransferase 1A): IEP PMID:30644033
- Cyp1b1 (cytochrome P450, family 1, subfamily b, polypeptide 1): treatment, IEP PMID:23528973
- Fbn1 (fibrillin 1): IEP PMID:15849235
- Gstm2 (glutathione S-transferase mu 2): treatment, IEP PMID:23528973
- Map3k7 (mitogen activated protein kinase kinase kinase 7): ISO PMID:29143862 | treatment, IEP PMID:32543140
- Ager (advanced glycosylation end product-specific receptor): IEP PMID:21802905 | treatment, IEP PMID:24630381
- Mir433 (microRNA 433): ISO PMID:27698941 | treatment, ISO PMID:27698941
- Mybpc3 (myosin binding protein C3): ISO from ClinVar PMID:16199547
- Nfe2l2 (NFE2 like bZIP transcription factor 2): treatment, IEP PMID:23528973
- Gpx3 (glutathione peroxidase 3): treatment, IEP PMID:23528973

Further genes annotated to more specific terms (1):
Tulp3
